# abnormal CD8-positive, alpha-beta T cell differentiation

Organism: Mus musculus
Source: Mouse Genome Informatics, Mammalian Phenotype annotations of single-gene genotypes

atypical production of or inability to produce the regulatory subset of T lymphocytes that are involved in MHC class I restricted interactions

Genes whose perturbation gives this phenotype (36):
- Zbtb1 (zinc finger and BTB domain containing 1): Zbtb1<m2Btlr>/Zbtb1<m2Btlr>
- Tpp2 (tripeptidyl peptidase II): Tpp2<tm1.1Gnie>/Tpp2<tm1.1Gnie> PMID:25414442
- Ciita (class II transactivator): Ciita<m1Btlr>/Ciita<m1Btlr>
- Zfp335 (zinc finger protein 335): Zfp335<blt>/Zfp335<blt> PMID:25343476
- Dock2 (dedicator of cyto-kinesis 2): Dock2<m3Btlr>/Dock2<m3Btlr>; Dock2<m4Btlr>/Dock2<m4Btlr>; Dock2<m5Btlr>/Dock2<m5Btlr>; 1 more
- Dock8 (dedicator of cytokinesis 8): Dock8<m4Btlr>/Dock8<m4Btlr>
- Ets1 (Ets proto-oncogene 1, transcription factor): Ets1<tm1Jml>/Ets1<tm1Jml> PMID:16818745
- Cd8b1 (CD8 subunit beta 1): Cd8b1<tm1Wpfl>/Cd8b1<tm1Wpfl> PMID:8064243; Cd8b1<m2Btlr>/Cd8b1<m2Btlr>
- Ptpn6 (protein tyrosine phosphatase, non-receptor type 6): Ptpn6<m6Btlr>/Ptpn6<m6Btlr>
- Zap70 (zeta-chain (TCR) associated protein kinase): Zap70<tm2.1Weis>/Zap70<tm2.1Weis> PMID:19841086
- Vav1 (vav guanine nucleotide exchange factor 1): Vav1<M4Btlr>/Vav1<M4Btlr>
- Gimap5 (GTPase, IMAP family member 5): Gimap5<tm1Wlr>/Gimap5<tm1Wlr> PMID:18796632
- Atm (ataxia telangiectasia mutated): Atm<M4Btlr>/Atm<M4Btlr>; Atm<m6Btlr>/Atm<m6Btlr>
- Themis (thymocyte selection associated): Themis<m5Btlr>/Themis<m5Btlr>
- Lmbr1l (limb region 1 like): Lmbr1l<m1Btlr>/Lmbr1l<m1Btlr> PMID:31073040
- Rag1 (recombination activating 1): Rag1<m4Btlr>/Rag1<m4Btlr>
- Rasgrp1 (RAS guanyl releasing protein 1): Rasgrp1<tm1.1Wz>/Rasgrp1<tm1.1Wz> PMID:22719950
- Xrcc5 (X-ray repair complementing 5): Xrcc5<m1Btlr>/Xrcc5<m1Btlr>
- Prkdc (protein kinase, DNA activated, catalytic polypeptide): Prkdc<M16Btlr>/Prkdc<M16Btlr>; Prkdc<m18Btlr>/Prkdc<m18Btlr>; Prkdc<m19Btlr>/Prkdc<m19Btlr>
- Runx3 (runt related transcription factor 3): Runx3<tm1Litt>/Runx3<tm1Litt> PMID:18776905
- Ptprc (protein tyrosine phosphatase receptor type C): Ptprc<m1Smv>/Ptprc<m1Smv> PMID:24068938; Ptprc<M11Btlr>/Ptprc<M11Btlr>
- Stat1 (signal transducer and activator of transcription 1): Stat1<m5Btlr>/Stat1<m5Btlr>
- Ctsl (cathepsin L): Ctsl<m1Btlr>/Ctsl<m1Btlr>
- Sash3 (SAM and SH3 domain containing 3): Sash3<tm1Hlz>/Sash3<tm1Hlz> PMID:16227612
- Inpp5d (inositol polyphosphate-5-phosphatase D): Inpp5d<m5Btlr>/Inpp5d<m5Btlr>
- Il2rb (interleukin 2 receptor, beta chain): Il2rb<M3Btlr>/Il2rb<M3Btlr>
- Rorc (RAR-related orphan receptor gamma): Rorc<tm1Litt>/Rorc<tm1Litt> PMID:28846085
- Lck (lck proto-oncogene, Src family tyrosine kinase): Lck<m1Btlr>/Lck<m1Btlr>
- Nfkb2 (nuclear factor of kappa light polypeptide gene enhancer in B cells 2, p49/p100): Nfkb2<m3Btlr>/Nfkb2<m3Btlr>
- Cd3e (CD3 antigen, epsilon polypeptide): Cd3e<m2Btlr>/Cd3e<m2Btlr>
- Ikbkb (inhibitor of kappaB kinase beta): Ikbkb<M1Btlr>/Ikbkb<+>; Ikbkb<M1Btlr>/Ikbkb<M1Btlr>
- 1700016L21Rik (RIKEN cDNA 1700016L21 gene): 1700016L21Rik<Tg(Itgax-HBEGF/EGFP)57Lan>/0 PMID:12196292
- Itk (IL2 inducible T cell kinase): Itk<tm1Litt>/Itk<tm1Litt> PMID:16880398; Itk<tm1Ljb>/Itk<tm1Ljb> PMID:16860759
- Ptger1 (prostaglandin E receptor 1 (subtype EP1)): Ptger1<tm1Sna>/Ptger1<tm1Sna> PMID:17967902
- Il15 (interleukin 15): Il15<tm1Imx>/Il15<tm1Imx> PMID:16880398
- Cd8a (CD8 subunit alpha): Cd8a<m1Btlr>/Cd8a<m1Btlr>

Identifier: MP:0008080
Synonyms: abnormal CD8+ T cell differentiation
Parent terms: is a abnormal T cell differentiation; is a abnormal CD8-positive, alpha beta T cell morphology
